mitochondrial outer membrane permeabilization
Homo sapiens, miEAA, miRPathDB GO Biological process mature

microRNAs (23):
- hsa-miR-125a-5p
- hsa-miR-148a-3p
- hsa-miR-15a-5p
- hsa-miR-181a-5p
- hsa-miR-193a-3p
- hsa-miR-205-5p
- hsa-miR-21-5p
- hsa-miR-214-3p
- hsa-miR-221-3p
- hsa-miR-26a-5p
- hsa-miR-27a-3p
- hsa-miR-29a-3p
- hsa-miR-29b-3p
- hsa-miR-30a-3p
- hsa-miR-30a-5p
- hsa-miR-30e-3p
- hsa-miR-33b-5p
- hsa-miR-34a-5p
- hsa-miR-3606-3p
- hsa-miR-429
- hsa-miR-513a-3p
- hsa-miR-513c-3p
- hsa-miR-92a-3p
